Phenotype: increased cellular histidinol level
Species: Schizosaccharomyces pombe
Database: PomBase single-locus phenotype annotations
Description: A cell phenotype observed in the vegetative growth phase of the life cycle in which the amount of L-histidinol measured in a cell is higher than normal.
Identifier: FYPO:0006957
Synonyms: increased cellular histidinol level during vegetative growth; increased cellular L-histidinol level
Parent terms: is a increased level of substance in cell during vegetative growth

Genes whose perturbation gives this phenotype (1):
- cwh43 (glycosylceramide biosynthesis protein): cwh43-G753R (amino_acid_mutation, Not assayed or wild type, Other) PMID:30072439
